Organism: Canis lupus familiaris
Source: Gene Ontology annotations
Aspect: biological process
Evidence codes: IEA electronic annotation; ISS sequence or structural similarity

Genes annotated directly (4):
- OPN3 (opsin 3): involved in, IEA
- TYR (tyrosinase): involved in, IEA; ISS
- CPT1B (carnitine palmitoyltransferase 1B): involved in, IEA
- DCT (dopachrome tautomerase): involved in, IEA

GO term: response to blue light
Any process that results in a change in state or activity of a cell or an organism (in terms of movement, secretion, enzyme production, gene expression, etc.) as a result of a blue light stimulus. Blue light is electromagnetic radiation with a wavelength of between 440 and 500nm.
Identifier: GO:0009637
Synonyms: blue light response; blue-light response; response to blue light stimulus
Parent terms: is a response to light stimulus
